Disease: ALPI-related inflammatory bowel disease
Species: Homo sapiens
Database: Orphanet rare diseases and associated genes
Description: A rare genetic gastroenterological disease characterized by severe, refractory intestinal inflammation with mucosal erosions and ulcerations potentially involving the small and large intestine. Epithelioid granulomas are typically absent. Patients present with severe diarrhea, abdominal pain, vomiting, rectal bleeding, and weight loss.
Identifier: ORPHA:597887
Parent terms: is a Rare non-syndromic inflammatory bowel disease

Associated genes (1):
- ALPI (alkaline phosphatase, intestinal): disease-causing germline mutation(s) (loss of function), PMID:29567797
